Signature: Leukemia_Mullighan07_237genes
Species: Homo sapiens
Database: GeneSigDB
Description: Supplementary Table 3. 237 differentially expressed probe sets for NPM1-mutant v NPM1 wild type AML with normal/miscellaneous karyotype
Tissue: Leukemia
Study organism: Human
Platform: affy_U133A
Source paper: PMID 17597811, SuppTable31

Genes (209):
CETN1, NHERF1, HNRNPH3, RAB38, PHB2, ZXDC, GUCY1B1, WRAP73, CLSPN, ZMYM2, TBC1D17, PSG9, UXT, NPAT, PPP1R16B, MAP2K4, OAZ3, CDK5R1, METAP2, SURF1, CTH, UGGT1, GP5, MACIR, WDR1,
CAPRIN2, HOXC4, ELOC, SOX13, PBX3, PDS5B, MSH3, FHL1, STK10, RP1-170O19.21, KPNA4, BTN2A2, PRMT2IP, GAS6, SLC39A1, ALK, RRP9, TXNIP, AHI1, PPM1F, DCK, OGFOD3, MAP6D1, AKAP12, HOXA10,
STAG2, LTBP4, CLXN, PAK1IP1, CYB5R5, CEP135, TFDP2, EIF4B, MAP4K1, TRPM8, GRHPR, TUFM, MAN2A2, LIMS1, CAT, WWP1, HSP90AA1, RETREG1, RYBP, RERE, MIR3187, NCAM2, HSD17B4, QARS, GPR6,
LPAR6, CHST7, RPL28, TLK1, ASRGL1, ABCG1, SMC4, UTP11, HFE, GK, RARA, KYNU, LRP4, ELAVL1, MMP15, SERPINF1, GDI2, ZNF768, SSX4B, RCE1, XRCC6, PDE3A, TANK, UBE2K, NFE2L2,
HOXA7, CTBP2, EML2, EMC9, EEF1D, GPR137B, LAX1, RHEB, CACNA2D1, RESF1, SPG7, RP11-496I2.2, PAIP1, SYNJ2, ARL4C, FXYD5, TMPRSS2, TST, RTL8C, SRPK2, SSX2IP, RSRC1, HOXB2, PKNOX1, HOXB6,
GNRHR, CRP, CARM1, BMPR1A, CD7, ACO1, DST, EGFL6, DSC1, SH3GL1, ARIH2, LDHA, SPDL1, RBM5, LHFPL6, B4GALT4, LGR4, MRC1, CENPQ, TCF7, ACLY, LRRN2, RAD51, MLLT10, PRKAB1,
TVP23B, CARD9, MT1P3, GPI, ORC6, HOXA6, PPARGC1A, HOXA5, MBNL2, CFD, ZFAND6, CD34, LDLR, PKN2, ALDOA, LAMP5, DHFR, IQCE, RER1, ACP2, FAM162A, ADAR, AP5Z1, KCNQ1, HMGN5,
AC114546.1, EHD1, EIF3D, ZFR2, MEIS1, HOXB3, MEF2A, SUN1, UBE2L3, NIPBL, COL4A5, CACNA1I, ARID3B, COMMD4, MCHR1, MLNR, RGSL1, MTX2, PPP1R26, NEK7, LUZP4, SORBS3, NBL1, PLCB3, EIF3F,
DGKD, MYO1C, AMN, PES1, RAB4A, DZIP3, TMT1A, CSTF1, RAD1
